Organism: Caenorhabditis elegans
Source: WormEnrichr library GO Biological Process AutoRIF
Set type: genes linked to the term through PubMed papers that mention both

Genes (82):
- age-1 (Phosphatidylinositol 3-kinase age-1)
- akt-1 (Serine/threonine-protein kinase akt-1)
- akt-2 (Serine/threonine-protein kinase akt-2)
- amx-2 (monoamine oxidase)
- ark-1 (Ack-related non-receptor tyrosine kinase)
- atf-6 (Transcription factor atf-6 homolog)
- bar-1 (Beta-catenin/armadillo-related protein 1)
- C25G6.3 (AMP-dependent synthetase/ligase domain-containing protein)
- cav-1 (Caveolin;Caveolin-1)
- cav-2 (Caveolin-2)
- cbp-1 (Protein cbp-1)
- cdk-1 (Cyclin-dependent kinase 1)
- cdt-1 (CDT1 Geminin-binding domain-containing protein)
- cdt-2 (WD_REPEATS_REGION domain-containing protein)
- cki-1 (Cyclin-dependent kinase inhibitor 1)
- cki-2 (Cyclin-dependent kinase inhibitor domain-containing protein)
- ckk-1 (Calcium/calmodulin-dependent protein kinase kinase)
- cmk-1 (Calcium/calmodulin-dependent protein kinase type 1)
- crh-1 (CREB homolog crh-1)
- cul-4 (Cullin-4)
- daf-14 (Smad-related protein daf-14)
- daf-15 (Raptor N-terminal CASPase-like domain-containing protein)
- daf-16 (Forkhead box protein O)
- daf-18 (Phosphatidylinositol 3,4,5-trisphosphate 3-phosphatase and dual-specificity protein phosphatase daf-18)
- daf-2 (Insulin-like receptor subunit beta;Protein kinase domain-containing protein;receptor protein-tyrosine kinase)
- daf-7 (Dauer larva development regulatory growth factor daf-7)
- daf-8 (Smad protein daf-8)
- ddb-1 (DNA damage-binding protein 1)
- dpy-21 (Lysine-specific demethylase 9)
- dpy-22 (Mediator of RNA polymerase II transcription subunit 12)
- eat-4 (Major facilitator superfamily (MFS) profile domain-containing protein;putative vesicular glutamate transporter eat-4)
- egg-4 (Inactive protein-tyrosine phosphatase egg-4)
- egg-5 (Inactive protein-tyrosine phosphatase egg-5)
- egl-17 (uncharacterized protein)
- egl-19 (Voltage-dependent L-type calcium channel subunit alpha)
- egl-5 (Homeobox protein egl-5)
- F37A4.5 (Mov34/MPN/PAD-1 family protein)
- fem-3 (Sex-determination protein fem-3)
- ftt-2 (14-3-3 domain-containing protein;14-3-3-like protein 2)
- gap-1 (C2 domain-containing protein;GTPase Activating Protein family;Ras GTPase-activating protein gap-1)
- gap-2 (Ras GTPase-activating protein gap-2)
- gap-3 (Ras-GAP domain-containing protein;SH2 domain-containing protein)
- gld-1 (Female germline-specific tumor suppressor gld-1)
- glr-1 (Glutamate receptor 1)
- gsk-3 (Glycogen synthase kinase-3)
- hsp-90 (Heat shock protein 90)
- let-23 (Receptor tyrosine-protein kinase let-23;receptor protein-tyrosine kinase)
- let-60 (Ras protein let-60)
- lig-4 (DNA ligase IV)
- lin-1 (ETS domain-containing protein)
- lin-12 (lin-12/Notch intracellular domain)
- lin-15A (Protein lin-15A)
- lin-15B (Protein lin-15B)
- lin-3 (EGF-like domain-containing protein;Protein lin-3)
- lin-35 (Retinoblastoma-like protein homolog lin-35)
- lin-39 (Homeobox protein lin-39)
- lin-45 (Raf homolog serine/threonine-protein kinase)
- mbk-2 (Dual specificity tyrosine-phosphorylation-regulated kinase mbk-2)
- mpk-1 (Mitogen-activated protein kinase mpk-1)
- mrp-1 (ABC-type glutathione-S-conjugate transporter)
- olrn-1 (G_PROTEIN_RECEP_F1_2 domain-containing protein)
- pac-1 (GTPase-activating protein pac-1;PH domain-containing protein;Rho-GAP domain-containing protein)
- pek-1 (Eukaryotic translation initiation factor 2-alpha kinase pek-1)
- pkc-1 (Protein kinase C;Protein kinase C-like 1B)
- pmk-1 (Mitogen-activated protein kinase pmk-1)
- rde-4 (DRBM domain-containing protein)
- rict-1 (RICTOR_N domain-containing protein;Rapamycin-insensitive companion of mTOR domain-containing protein)
- sax-1 (Serine/threonine-protein kinase sax-1)
- sel-2 (Putative neurobeachin homolog)
- sem-5 (Sex muscle abnormal protein 5)
- set-1 (Histone-lysine N-methyltransferase set-1;SET domain-containing protein)
- set-4 (Histone-lysine N-methyltransferase Suv4-20)
- sgk-1 (Serine/threonine-protein kinase sgk-1)
- shc-1 (SHC-transforming protein homolog 1)
- sir-2.1 (NAD-dependent protein deacetylase sir-2.1)
- skn-1 (BZIP domain-containing protein;Protein skinhead-1)
- sli-1 (E3 ubiquitin-protein ligase CBL)
- swsn-4 (SWI/SNF chromatin remodeling complex core catalytic subunit swsn-4)
- tpa-1 (Protein kinase C-like 1)
- unc-101 (AP-1 complex subunit mu-1-I;MHD domain-containing protein)
- unc-2 (Voltage-dependent calcium channel type A subunit alpha-1)
- xbp-1 (X-box-binding protein 1)

Gene set: negative regulation of protein kinase activity (GO:0006469)
